Organism: Homo sapiens
Source: ChEA3 tissue library, retina
Content: genes co-expressed with the factor in samples of this tissue

Co-expressed genes (300):
ZNF493, ZNF430, ZNF814, ZNF585A, ZNF840P, ZNF429, ZNF225, ZDHHC15, ZNF529, ZNF426, ZNF780A, ZNF506, HEMK2, LINS1, ZNF527, ZNF347, ZNF383, GABPB2, RP11-111M22.2, ZNF333, CEP43, ZNF224, ZNF793, LRP2BP, RPS6KA5,
ZNF19, KRABD5, ZNF480, ZNF788P, SLC1A6, C15orf40, KPNA5, AC024560.3, ZBTB8B, TCEANC2, ZNF542P, TPTEP1, ZNF70, SPEF2, USP33, ZNF562, HINFP, BLOC1S6, ARL10, GSDMB, ZNF766, ZNF431, CDH26, KATNAL2, CCDC90B,
GPR137C, SEPTIN7P2, DRC8, ZNF286B, SPINK9, C2orf92, ZSCAN30, DMAC2L, EFHC1, ZNF100, KIAA1328, CYP4A11, CAPS, MIPOL1, ODF2L, INTU, ZNF630, MPV17L, ZNF471, ZNF233, ZC3H8, THUMPD1, CTD-2554C21.2, ZNF829, FAM241A,
ZNF568, AR, USP41P, KCTD19, NIBAN3, RP11-568K15.1, ZNF490, ZKSCAN3, TMEM45A, ZNF445, DIPK2B, ZNF8, ACADSB, DTWD1, HOXB13, RP11-814E24.1, TTC34, ZNF439, ZNF37BP, HEMK1, TPM3P9, SULT1C5P, PDE1B, KLF8, DNAH6,
ZNF774, CA5A, LY6G6E, FIRRM, ZNF200, FRK, ZNF765, TMEM116, THAP6, PGBD4, ALG9, CCDC30, RPAP2, EFCAB12, ZNF442, LINC02210, COL28A1, LYRM7, LINC00680, ZNF850, ZNF382, ARHGAP28, CYP2B6, C12orf60, PDE10A,
ZNF556, MTCO3P17, TBCK, RDH16, PRDM7, LHFPL5, FAM227A, PXMP4, OPRM1, C1orf87, OR7D2, AC008072.1, ASB4, CYP46A1, AC007875.2, ZNF674, GUCY1B2, IYD, C5AR2, AP002962.1, ORC4, GK5, CLEC17A, SPATA2P1, CHP2,
RP11-153I24.5, ZNF675, AP4S1, PIWIL3, MROH7, NOS1, SPN, FAM221A, CYP4F12, MTND6P14, FGF13, C12orf76, MORN3, ANGPT4, MAS1, WHAMMP3, NOS2P3, ZNF585B, SNTN, CEACAM22P, TBC1D8B, ZNF264, SLC35E3, OR7E94P, RPL23AP82,
KLK3, CFAP251, ABCA9, MTND5P27, TEX9, GLB1L3, CRYBB2P1, POTED, FCGR2B, OR2B8, ATP9B, C8orf34, LILRA1, NLRP8, NME7, MTND5P9, GOLGA8J, PACRGL, KCNV1, WHAMMP2, TG, EFCAB3, ZNF571, ASTN2, FAM228B,
SKINT1L, PCDHA4, KRT26, ADAM32, TPRXL, ZNF44, PRND, CTB-159G17.3, RP11-536C10.3, RCSD1, TAMM41, SPATA6L, NXNL2, ZNF101, RPP14, PXYLP1, KLKP1, FCRL3, RP11-421K23.1, GYG2P1, MTCYBP5, MTATP6P20, INO80C, ACSM2A, CYB5R4,
TCAF2, FBXO15, ZNF826P, RP11-749H20.3, PNLIPRP1, TLR10, OR4A14P, C3P1, CSPG4P12, SACK1F, CSN2, ADGRF1, KIR2DL3, LILRB4, MTND2P18, C1QTNF9, SNX20, ALG14, KIAA2012, POLR1HASP, OR6K2, DZANK1, CFAP69, SEL1L2, CACNB4,
HTN1, ABO, CTD-2311M21.2, ZNF554, ALOX12P2, REDIC1, SCIMP, PGBD2, MEP1B, MTND5P24, CYB5R5, NOPCHAP1, DACT3, SLC35A3, ZNF583, HLA-DQA1, RP11-9J18.1, KCNMB1, RFTN2, SIGLEC8, IDO2, RP11-307A17.2, HYKK, CACNA1A, MUC12,
RP11-266I3.1, B4GALNT2, CAPS2, ZNF226, ARHGAP15, IGFN1, RBMY2FP, IQCF3, PCSK5, TRPM6, PLEKHS1, MGAT4D, USHBP1, ZFP14, CPHL1P, GP2, ATP1A4, EPPIN, UNC80, ZNF667, FAR2P1, KIR3DX1, OPN5, AADACL3, MTND2P12

Transcription factor: ZNF546 (zinc finger protein 546)
